# transcription initiation at RNA polymerase III promoter

Organism: Drosophila melanogaster
Source: Gene Ontology annotations
Aspect: biological process
Evidence codes: IBA biological aspect of ancestor; IEA electronic annotation; IEP expression pattern; NAS non-traceable author statement

A transcription initiation process that takes place at a RNA polymerase III gene promoter. Transfer RNAs (tRNA) genes, as well as some other non-coding RNAs, are transcribed by RNA polymerase III.

Genes annotated directly (23):
- Polr3D (RNA polymerase III subunit D): involved in, NAS PMID:33274328
- Polr3F (RNA polymerase III subunit F): involved in, NAS PMID:33274328; IEA
- Polr2K (RNA polymerase II, I and III subunit K): involved in, NAS PMID:33274328
- Polr3B (RNA polymerase III subunit B): involved in, NAS PMID:33274328
- Polr2F (RNA polymerase II, I and III subunit F): involved in, NAS PMID:33274328
- Polr2L (RNA polymerase II, I and III subunit L): involved in, NAS PMID:33274328
- Polr1C (RNA polymerase I and III subunit C): involved in, NAS PMID:33274328
- Polr3C (RNA polymerase III subunit C): involved in, NAS PMID:33274328
- CG8950 (uncharacterized protein): involved in, IBA
- l(2)37Cd (lethal (2) 37Cd): involved in, IEA; IBA
- Trf (TBP-related factor): involved in, IEP PMID:9335336
- CG42588 (uncharacterized protein): involved in, IBA
- CG7099 (uncharacterized protein): involved in, IEA; IBA
- Polr3K (RNA polymerase III subunit K): involved in, NAS PMID:33274328
- Polr1D (RNA polymerase I and III subunit D): involved in, NAS PMID:33274328
- Polr2H (RNA polymerase II, I and III subunit H): involved in, NAS PMID:33274328
- Polr3E (RNA polymerase III subunit E): involved in, NAS PMID:33274328
- Polr3A (RNA polymerase III subunit A): involved in, NAS PMID:33274328
- CG32856 (uncharacterized protein): involved in, IEA
- Polr3G (RNA polymerase III subunit G): involved in, NAS PMID:33274328
- Polr3H (RNA polymerase III subunit H): involved in, NAS PMID:33274328; IBA
- Polr3I (RNA polymerase III subunit I): involved in, NAS PMID:33274328; IEA; IBA
- Polr2E (RNA polymerase II, I and III subunit E): involved in, NAS PMID:33274328

Complexes and other annotated entities (1):
- DNA-directed RNA polymerase III complex: involved in, NAS PMID:33274328

Further genes annotated to more specific terms (1):
Bdp1

Identifier: GO:0006384
Synonyms: transcription initiation from Pol III promoter; transcription initiation from RNA polymerase III promoter
Parent terms: is a DNA-templated transcription initiation; part of transcription by RNA polymerase III
Child terms with annotated genes: RNA polymerase III preinitiation complex assembly (1)
